N(1)-acetylpolyamine oxidase activity
Canis lupus familiaris, Gene Ontology annotations

Catalysis of the reaction: N(1)-acetylspermine + O2 + H2O = 3-acetamidopropanal + spermidine + H2O2. Also converts N(1)-acetylspermidine to putrescine, and N(1),N(12)-diacetylspermine to N(1)-acetylspermidine.

Identifier: GO:0052903
Parent terms: is a polyamine oxidase activity
Aspect: molecular function
Evidence codes: IEA electronic annotation

Genes annotated directly (1):
- PAOX (polyamine oxidase): enables, IEA
